# RP11-617F23.1

Organism: Homo sapiens
Source: miEAA, NPInter mature

microRNAs (5):
hsa-miR-382-5p, hsa-miR-6866-3p, hsa-miR-106a-3p, hsa-miR-135b-5p, hsa-miR-331-3p
